# phloretin

Organism: Homo sapiens
Source: DSigDB
Evidence: PubChem bioassay activity

Targets (19):
- AR (androgen receptor): Ratio Potency (uM) 48.2028 uM
- ARSA (arylsulfatase A): Potency 2.6855 uM
- ATM (ATM serine/threonine kinase): Potency 28.1838 uM
- CYP1A2 (cytochrome P450 family 1 subfamily A member 2)
- CYP2C19 (cytochrome P450 family 2 subfamily C member 19): Potency 3.9811 uM
- CYP2C9 (cytochrome P450 family 2 subfamily C member 9): Potency 2.5119 uM; Potency 12.5893 uM
- CYP3A4 (cytochrome P450 family 3 subfamily A member 4): Potency 1.9953 uM; Potency 10.0 uM; Potency 15.8489 uM
- ESR1 (estrogen receptor 1): Potency 4.9646 uM; Potency 14.1169 uM; Ratio Potency (uM) 19.1784 uM
- FGF22 (fibroblast growth factor 22): AbsAC1_uM 1.74 uM; AbsAC0.54_uM 2.95 uM
- GAA (alpha glucosidase): Potency 31.3814 uM
- GBA1 (glucosylceramidase beta 1): Potency 17.7828 uM
- GSTO1 (glutathione S-transferase omega 1)
- HPGD (15-hydroxyprostaglandin dehydrogenase): Potency 25.1189 uM; Potency 35.4813 uM
- NFE2L2 (NFE2 like bZIP transcription factor 2): Potency 31.3246 uM; Ratio Potency (uM) 39.4353 uM
- PAFAH1B2 (platelet activating factor acetylhydrolase 1b catalytic subunit 2)
- POLB (DNA polymerase beta): Potency 7.0795 uM
- PPARG (peroxisome proliferator activated receptor gamma)
- RGS4 (regulator of G protein signaling 4): Potency 18.8876 uM
- STK33 (serine/threonine kinase 33): EC50_uM 21.41 uM
